# Carotid Atherosclerosis

Organism: Homo sapiens
Source: miEAA, HMDD precursor

microRNAs (6):
hsa-mir-125a, hsa-mir-221, hsa-mir-100, hsa-mir-145, hsa-mir-146a, hsa-mir-127
